Gene set: Inositol
Species: Homo sapiens
Database: Harmonizome dataset CTD Gene-Chemical Interactions
Description: Any cyclohexane-1,2,3,4,5,6-hexol. (Chemical Entities of Biological Interest Ontology, CHEBI_24848)
Link: http://ctdbase.org/detail.go?type=chem&acc=D007294
Set type: chemical
Association: gene-chemical associations by manual literature curation
Measurement: association by literature curation

Genes (8):
- CDIPT (CDP-diacylglycerol--inositol 3-phosphatidyltransferase)
- CHAT (choline O-acetyltransferase)
- CSF3 (colony stimulating factor 3)
- G6PD (glucose-6-phosphate dehydrogenase)
- IMPA1 (inositol monophosphatase 1)
- MIOX (myo-inositol oxygenase)
- OAT (ornithine aminotransferase)
- SLC5A3 (solute carrier family 5 member 3)
